Organism: Homo sapiens
Source: DSigDB
Evidence: PubChem bioassay activity

Targets (1):
- ESR1 (estrogen receptor 1): Potency 23.7101 uM

Compound: amikacin
